# costimulation

Organism: Homo sapiens
Source: Harmonizome dataset GeneRIF Biological Term Annotations
Set type: biological term
Association: gene-biological term associations from literature-supported statements describing functions of genes
Measurement: association by literature curation

Genes (110):
- AIP (AHR interacting HSP90 co-chaperone)
- AKT1 (AKT serine/threonine kinase 1)
- ALCAM (activated leukocyte cell adhesion molecule)
- BAK1 (BCL2 antagonist/killer 1)
- BCL2L1 (BCL2 like 1)
- C3 (complement C3)
- CCR5 (C-C motif chemokine receptor 5)
- CD2 (CD2 molecule)
- CD209 (CD209 molecule)
- CD226 (CD226 molecule)
- CD247 (CD247 molecule)
- CD27 (CD27 molecule)
- CD274 (CD274 molecule)
- CD28 (CD28 molecule)
- CD3D (CD3 delta subunit of T-cell receptor complex)
- CD3G (CD3 gamma subunit of T-cell receptor complex)
- CD4 (CD4 molecule)
- CD40LG (CD40 ligand)
- CD46 (CD46 molecule)
- CD5 (CD5 molecule)
- CD6 (CD6 molecule)
- CD70 (CD70 molecule)
- CD80 (CD80 molecule)
- CD82 (CD82 molecule)
- CD86 (CD86 molecule)
- CD99 (CD99 molecule (Xg blood group))
- CLEC7A (C-type lectin domain containing 7A)
- CREM (cAMP responsive element modulator)
- CSF2 (colony stimulating factor 2)
- CTLA4 (cytotoxic T-lymphocyte associated protein 4)
- CXCL12 (C-X-C motif chemokine ligand 12)
- CXCR4 (C-X-C motif chemokine receptor 4)
- DPP4 (dipeptidyl peptidase 4)
- EGF (epidermal growth factor)
- F2R (coagulation factor II thrombin receptor)
- F2RL3 (F2R like thrombin or trypsin receptor 3)
- FOXP3 (forkhead box P3)
- GNA12 (G protein subunit alpha 12)
- GNA13 (G protein subunit alpha 13)
- GNA15 (G protein subunit alpha 15)
- GNAI1 (G protein subunit alpha i1)
- GNAS (GNAS complex locus)
- GRAP (GRB2 related adaptor protein)
- GRAP2 (GRB2 related adaptor protein 2)
- GRB2 (growth factor receptor bound protein 2)
- GSK3B (glycogen synthase kinase 3 beta)
- ICOS (inducible T cell costimulator)
- ICOSLG (inducible T cell costimulator ligand)
- IFNG (interferon gamma)
- IL10 (interleukin 10)
- IL18 (interleukin 18)
- IL1B (interleukin 1 beta)
- IL1RN (interleukin 1 receptor antagonist)
- IL2 (interleukin 2)
- IL22RA1 (interleukin 22 receptor subunit alpha 1)
- IL23A (interleukin 23 subunit alpha)
- IL23R (interleukin 23 receptor)
- IL33 (interleukin 33)
- IL6 (interleukin 6)
- IL7 (interleukin 7)
- IL7R (interleukin 7 receptor)
- ILF3 (interleukin enhancer binding factor 3)
- ITGA2B (integrin subunit alpha 2b)
- ITGA4 (integrin subunit alpha 4)
- ITGB1 (integrin subunit beta 1)
- ITGB3 (integrin subunit beta 3)
- JUN (Jun proto-oncogene, AP-1 transcription factor subunit)
- KLRK1 (killer cell lectin like receptor K1)
- LAMA5 (laminin subunit alpha 5)
- LCK (LCK proto-oncogene, Src family tyrosine kinase)
- LCP1 (lymphocyte cytosolic protein 1)
- LCP2 (lymphocyte cytosolic protein 2)
- MAPK8 (mitogen-activated protein kinase 8)
- MMP9 (matrix metallopeptidase 9)
- NFAM1 (NFAT activating protein with ITAM motif 1)
- NFKB1 (nuclear factor kappa B subunit 1)
- PDCD1 (programmed cell death 1)
- PF4 (platelet factor 4)
- PIK3CD (phosphatidylinositol-4,5-bisphosphate 3-kinase catalytic subunit delta)
- PIK3R1 (phosphoinositide-3-kinase regulatory subunit 1)
- PRKCQ (protein kinase C theta)
- PSTPIP1 (proline-serine-threonine phosphatase interacting protein 1)
- PTEN (phosphatase and tensin homolog)
- PTGIR (prostaglandin I2 receptor)
- RAP1B (RAP1B, member of RAS oncogene family)
- SNAI1 (snail family transcriptional repressor 1)
- SNX9 (sorting nexin 9)
- SPN (sialophorin)
- SSTR2 (somatostatin receptor 2)
- SSTR5 (somatostatin receptor 5)
- STAT3 (signal transducer and activator of transcription 3)
- TGFB1 (transforming growth factor beta 1)
- TLR2 (toll like receptor 2)
- TLR4 (toll like receptor 4)
- TLR5 (toll like receptor 5)
- TLR7 (toll like receptor 7)
- TLR8 (toll like receptor 8)
- TLR9 (toll like receptor 9)
- TNF (tumor necrosis factor)
- TNFRSF18 (TNF receptor superfamily member 18)
- TNFRSF1B (TNF receptor superfamily member 1B)
- TNFRSF4 (TNF receptor superfamily member 4)
- TNFRSF6B (TNF receptor superfamily member 6b)
- TNFRSF9 (TNF receptor superfamily member 9)
- TNFSF10 (TNF superfamily member 10)
- TNFSF18 (TNF superfamily member 18)
- TNFSF4 (TNF superfamily member 4)
- TNFSF9 (TNF superfamily member 9)
- VAV1 (vav guanine nucleotide exchange factor 1)
- WAS (WASP actin nucleation promoting factor)
